Yponomeuta malinellus: curated Gene Ontology annotations
Source: UniProt-GOA
Evidence codes: ISS sequence or structural similarity

cytochrome-c oxidase activity (molecular function, GO:0004129)
- COII (Cytochrome c oxidase subunit 2): enables, ISS

mitochondrial inner membrane (cellular component, GO:0005743)
- COII: located in, ISS
